Kinase: IRAK3 (interleukin 1 receptor associated kinase 3)
Species: Homo sapiens
Database: KEA3, prePPI library
Content: binding partners predicted by PrePPI

Interacting proteins (833):
CD1D EP300 RAD50 LMTK3 NLK CHUK BPI BMX UNC93B1 EIF2S1 LDB1 CFTR TBX21 CXCR4 AGPAT2 TGM2 PSMD2 CEBPG EPHA6 ROCK2 OSM PPARG CAPZA3 FOSL1 YWHAH
PRKCI NUB1 PPARGC1A SRMS SP100 NOD2 SIGIRR INPP5D MAP3K3 PTPRF IL1B NCR1 TNFRSF11A SLIT3 INPPL1 CDKN2B NLRC4 CDKN1B SH3D19 TNIK GNAI2 UBD VAV1 CFL1 NLRP3
PSMD10 JUNB ADD1 AKIRIN2 IL1A STK3 PLK1 BRD4 VRK1 MAP3K20 TIE1 CCNK MTDH NECTIN2 IFNAR1 ARRB1 CD44 CCR4 ARF6 CCNY MAP3K6 LATS1 PDE3B RPS6KB1 CDK2
KDR ESPN RPS6KA1 TRIM54 WNT5A NBN APC TNFRSF1B CD2AP HPX A2M PTK2B CARD11 HCK CDKN1A KRAS LILRA5 PVR VCP LILRB1 IL10 BLK CCL2 EGFR IFIH1
KIT P2RY2 PRKCA XYLT1 BCL2 DEDD2 IRS2 ARHGEF2 PIK3R1 ZFP36 PRKCQ CCND3 PAFAH1B1 HLX CD8A APOA1 GRIN2A THBS1 REL MOG PRKCZ PEX14 MAP2K6 TAF1 SPRED3
MAP3K10 CEBPB ACP5 SLA STAT5A TNKS TGFBR1 LDLRAP1 CYBB CAPZA1 SRC NCF4 SH3BP5 LMTK2 EREG CBLB MAP3K4 CCND2 DAPK1 TLR5 CFB MAPKAPK2 TNFRSF8 FOXJ1 PF4
EPHA3 AP2B1 HSP90AA1 IL13RA1 EBI3 UCHL1 LAX1 IL2RB NR0B1 YES1 DUSP6 MAP3K8 PPP2CA PCBP2 ACVR1B TRIOBP RARA MICB RTN4 CASP3 LRRK2 APOA2 GJA1 ALK CYLD
GHSR SRF ITK RNF180 CITED1 SERPING1 CLASP2 TERF1 CCNE1 NEK9 CLK3 PAK1 MUSK SPN SMAD4 CACNB3 LCK ACAP1 PRKCB THRA TGFBR2 C3AR1 CNR2 TRAF5 BRCA1
ADORA2A IL6ST CDK5R1 EPHB1 CFP CALCRL NFKBIA TRIB1 MAP3K12 EZR RNASEL MDM4 VRK2 CX3CR1 PRKCD DICER1 ACD PTPN11 PDGFRB ADM ACVR1 PIK3R3 POLR3D ERBB4 TIGIT
CD14 CREB1 RAF1 MID1 ADORA2B PTPN1 RAD23B CAPZA2 LTB SQSTM1 MAP3K21 STAT3 IL4R CR1 KATNB1 SPTA1 IGBP1 IFNGR1 CAMP ATXN1 SELENOS AMBP CD83 IRF1 UPF1
JUN B2M MAP3K2 SCIN PIM1 GRB2 CAD TLR8 APAF1 HDAC6 NLRP12 VCAM1 EPHB2 PRKAR1B HMGA1 STK4 PRKCE PXK PSMD4 CD40LG TLR3 MTOR SPTBN4 NEK2 ERC1
CSNK1D TRIM28 TRIB2 PACSIN1 SH2D1A GAB2 TSC2 MYO3A MCL1 FGFR2 TXK CEBPA TIMP3 CSNK2A1 JAK3 FGFR4 MALT1 DUSP9 SLA2 IKBKB RIPK1 ERN1 ADRB2 SPRY2 SRGN
NPC1 SOCS3 PLK3 FURIN ABL1 RGS3 KALRN CALCOCO2 SPRED1 SPINK5 PRKAR2B PDPK1 CDC37 MST1R DDR2 TRIM21 GZMA RBM3 AZU1 TYK2 TBCK ICAM1 CLEC4D CD86 PDCD4
KLF2 TP53 STK38L C5AR1 TEC IL4 HDAC7 FPR1 CD19 AGPAT1 PTPRC BRAF IRAK4 IL7R HIPK2 CXCL16 TARBP2 PDGFRA ACAP2 C3 MAP3K13 MYD88 TLR1 FGFR3 GRB10
PKN1 PSMD1 MAVS CUL4A CFD CTNNBIP1 PRKACA LIMK1 EIF2AK4 ITGB3 CCNB1 CLEC7A NSA2 PRKCH SELE VIL1 HCLS1 HCAR3 IL20RB CTLA4 FOXS1 EDA ADRA1B CLASP1 AGT
PIM2 IL6R YWHAB FOXP3 KDM1A BCL3 CHEK1 TRAF3IP2 NCOA3 FYN BARD1 MICA ANKRD17 IL2RA TRPM7 ZAP70 SIRT1 CIITA ECM1 RNF31 POLR3C DUSP3 JAK1 NFKBID DUSP7
FLNA RUBCN HR IKBKG IFNLR1 PRKDC SHC1 MAPK8IP1 STRADA EIF2AK3 NT5E YWHAQ IL12B PBX1 SRRT PSEN1 CASP8 YWHAZ C2 TAP1 BCL6 IL12A NTRK3 AKT1 ROS1
CD226 ROBO1 FRS2 BUB1 RHOA SPTAN1 CD37 PRKCG EIF5AL1 ACSL4 TRAF6 TNK2 BMP7 GNAO1 SPTBN5 SMARCA4 HTR2B ELANE HDAC4 CAMKK2 MAP1B ID2 GSK3A NFAM1 DMTN
CLK4 MAP4K4 RET MAP2K1 IRAK1 BMP4 AFAP1L2 TLR7 LRRK1 BCAR1 CASP6 CCNT1 NOD1 SNCA TNFSF11 TLR6 IL31RA TRIB3 S100A8 NEDD4L DOCK5 KCNJ8 NLRC3 FLT3 CD74
ERBB3 MATK MLKL PTEN CDK12 SNX6 DUSP22 SPP1 VSIG4 ADAM17 CST3 PTPRN MAP4K5 DGCR8 MARCO MRE11 HSPD1 LAG3 RAC1 MAP6D1 PTPN3 STK25 OGA STAT2 RELA
NFKB1 GMIP GNAS ITCH TNFRSF4 AVIL MID1IP1 PRKD3 ABL2 PRKACG APP POLR3G PRDX2 TRADD EPHA8 FOLR1 PLSCR1 EPO TLR2 BCL10 SMAD7 COPB1 PRKRA TAOK3 MAP3K5
ERBB2 LBP GSK3B CSF3 SYK INSRR HMGB1 HGS HIF1A NFKBIZ SH2B2 ANKK1 IRAK3 SWAP70 CCR1 PAN2 ACVR2A PYDC1 EIF2AK2 SGK1 ASAP1 TNF CD55 TCF7L2 MAPK1
GPS2 TEK PTK6 CDKN2A CDKL5 CDK5 PTAFR MAP3K11 CSNK1E MET PHKG2 COL3A1 VILL ADIPOQ ID3 LCP2 NRG1 PAK2 MAP2K3 BUB1B FGR MAPK14 MAPK15 GRIN2C JMY
CHRFAM7A ENG RAB27A TIMP1 MAPT SOCS1 CRTAM LAT2 TICAM2 KAT5 SMAD2 CDC42 CLK1 LYST C1RL CAV1 MASP1 ERAP1 LAMC1 OSMR RHOQ ANXA3 IL6 IL27RA ROCK1
SLIT2 UCN IRAK2 TNK1 SKAP1 DCLK1 FES DUSP8 SLC11A1 TRAFD1 TERF2 GIT2 HIPK3 SPHK1 PTK2 TRAF1 UBE2V1 IL19 IL1R1 APOE LIMA1 TLR9 EPHA2 EPHA4 TSSK4
ATP6V0B USP44 RYK CSNK1G2 JAK2 ADH1B LIG4 STAT5B CD38 FGFR1 GIMAP5 RBL1 C1R ILK SUMO2 CASP1 RIPK2 MIA3 SIK3 BMPR2 CSK ZEB2 CTNNB1 CSF2RB MAST2
CSF1R HMOX1 MERTK PRKAG2 GIPC1 PRKAR2A PKN2 DBNL NFKB2 NUP62 SPTBN1 ASB1 DUSP16 FER RPS3 TNFSF4 IL21 DNAJA3 PRDX3 FLT1 TNFSF13B NCF1 RNF135 PAG1 CSNK2A3
COMMD7 CCND1 CLEC4A PML MAPK7 DYRK1A SUMO1 PROX1 NTRK2 SAMHD1 SNIP1 MSN TRAF2 MKNK1 CCNG1 BAZ1B GRK2 MTRF1 CAPG TAB2 SMAD3 ACVRL1 TBK1 FN1 ARAF
TGFB1 CFH NTRK1 TP73 BMP2K KLRK1 LMTK1 NPM1 SFN SMAD1 UBE2N GRK1 PLEKHA1 ATM PSMB4 PPP2R1A PKDCC NCOR1 HSF1 NCF2 UACA GADD45A CAPZB HDAC2 CD40
STAT6 GPX2 GIT1 NCK2 PLEK MAPK3 SOCS5 INSR LATS2 ARRB2 PYCARD MDM2 FOS N4BP1 STK38 GHR PLCG2 PRKAA1 TNFRSF1A RBCK1 PELI1 AXL GNAQ GRK4 SPRY1
CARD9 IBTK POMC RNF25 IGF1R STMN2 NONO GPX1 SPRY4 AGER MAP3K7 EIF2AK1 TAF9 GRK5 INS CAMK2A S100A14 HSP90AB1 MAP3K9 MAP4 ADD2 STAT4 CDK5R2 GNAI3 CARD8
RDX CSNK2B UHMK1 PTPRG CD276 KLHL6 CAT SHH TUT4 DDIT3 CAMK2B RB1 ACIN1 IFNG YWHAE NEDD4 TICAM1 AGO2 HOXB7 UBXN1 IFNB1 MASP2 STAT1 GSN PRKACB
MAP4K1 MEN1 NOTCH1 SOCS2 ULK1 TRAF4 CNKSR3 YWHAG HCAR2 CD3E MAP2 STK36 DAP RASA1 TLR4 PTGS2 MAP3K1 GHRL ANAPC4 PDE5A SPI1 TFAP4 LYN P2RX7 CCNF
IDO1 AP2A1 VAV3 CDCA5 CBLC PTPN22 NCK1 BTK
